Compound: WB-4101
Species: Homo sapiens
Database: DSigDB
Evidence: Therapeutic Target Database

Inhibitor (7):
ADRA1B, ADRA2C, ADRA1A, ADRA1D, ADRA2B, HTR1A, ADRA2A
